Organism: Drosophila melanogaster
Source: FlyBase phenotype annotations (phenotypic class, or the anatomical structure affected)

Genes whose perturbation gives this phenotype (12):
- asun (asunder): asun<f02815> PMID:19357193
- Hsp83 (Heat shock protein 83): Hsp83<08445> PMID:20062045
- topi (matotopetli): topi<Z3-3767> PMID:15084455
- Bug22 (Basal body up regulated gene 22): Bug22<KO> PMID:24414207
- Arf6 (ADP ribosylation factor 6): Arf6<unspecified> PMID:18039970; Arf6<1> PMID:18039970
- Cep135 (Centrosomal protein 135kDa): Cep135<c04199> PMID:22976301
- Cep97 (Centrosomal protein 97kDa): Cep97<Δ> (P-stage) PMID:32589908
- Plp (Pericentrin-like protein): Plp<5> PMID:15184400; Plp<s2172> PMID:15184400
- SAK (Sak kinase): SAK<c06612> PMID:18196975
- Rcd4 (Reduction in Cnn dots 4): Rcd4<2> PMID:32543652
- Klp10A (Kinesin-like protein at 10A): Klp10A<ThbA> PMID:27764551
- Rae1 (Rae1): Rae1<Z5584> PMID:23788425

Further genes annotated to more specific terms (1):
- Cap-D3 (Chromosome associated protein D3)

Phenotype: primary spermatocyte
Male germ cells of the 16-cell cyst from the end of the S-phase that precedes meiosis I to the end of meiosis I. This S-phase occurs very early in the 16-cell cyst stage so almost all 16 cell cysts are at the primary spermatocyte stage.
Identifier: FBbt:00005286
Parent terms: is a spermatocyte; part of primary spermatocyte cyst
Child terms with annotated genes: meiotic primary spermatocyte (1)
